Organism: Bos taurus
Source: Gene Ontology annotations
Aspect: cellular component
Evidence codes: IEA electronic annotation

Genes annotated directly (2):
- RSF1 (remodeling and spacing factor 1): part of, IEA
- SMARCA5 (SWI/SNF related, matrix associated, actin dependent regulator of chromatin, subfamily a, member 5): part of, IEA

GO term: RSF complex
An ISWI complex that contains an ATPase subunit of the ISWI family (SNF2H in mammals) and an RSF1 homolog. It mediates nucleosome deposition and generates regularly spaced nucleosome arrays. In mammals, RSF is involved in regulation of transcription from RNA polymerase II promoters).
Identifier: GO:0031213
Synonyms: remodeling and spacing factor complex
Parent terms: is a ISWI-type complex
